abnormality of cardiovascular system physiology
Homo sapiens, Harmonizome dataset GWASdb SNP-Phenotype Associations

Abnormal functionality of the cardiovascular system. (Human Phenotype Ontology, HP_0011025)

Link: http://jjwanglab.org/gwasdb/gwasdb2/gwasdb2/go_trait/HP:0011025
Set type: phenotype
Association: gene-phenotype associations by manual GWAS curation
Measurement: genetic association by data aggregation from genome-wide association and other genetic association studies

Genes (1637):
POC1B, MTHFR, ABO, ALDH2, NUP93, CETP, APOC1, F7, HECTD4, LDLR, CSK, NT5C2, SH2B3, ATXN2, LPL, FES, BRAP, CABCOCO1, LIPC, ARHGAP42, SLC39A8, CPS1, CACNB2, PLCE1, CELSR2,
GCKR, HFE, GOSR2, MYL2, ZNF652, CUX2, AGT, SCN10A, ULK4, MECOM, CCDC63, ZNF532, FTO, BAG6, NECTIN2, PLEKHG1, PMS1, ATP2B1, CLCN6, LSP1, AGXT2, PLEKHA7, CYP17A1, SUGP1, VWF,
GUCY1A1, ABCB11, CASZ1, CD36, SOX6, CDH13, HNF1A, SEPTIN11, PIBF1, NOS3, ESRRG, CCN3, FBXL13, NPR3, PLCD3, CAPZA1, RPH3A, CACNA2D3, SLC24A4, YWHAZ, MAP4, RRM2, PLCG1, IPO7, ABCA1,
FGD5, CACNA1H, MSRA, PHACTR1, SCN5A, MED23, TNXB, ARSJ, CCDC141, STK39, MYO9B, APOH, TMEM71, ITGA11, DLG5, KCNQ1, OR4C15, CIBAR1-DT, CDYL2, COL21A1, PRC1, LOC100505902, MYO16, OR5W2, KLF13,
NMT1, USH2A, BBS9, RPTOR, PPP4R3B, RRP1B, CDHR1, FGGY, OR5I1, SLC22A23, CACNA1C, PIK3C2G, PCDHA9, SLC12A8, LDB2, ABCC8, URB1, COQ6, PARS2, LMX1A, FAM161B, SH3TC1, CNKSR3, RNF24, SBF2,
CAMK4, CNTN4, PDE1A, CUEDC1, TBC1D4, RPL6, ZNF639, LEF1, SLC9A9, PTPN14, CTNNA3, GPATCH2L, TG, TLE1, SLC6A3, MAP7, MIR99AHG, PNPT1, PTGS2, COL8A1, S100Z, SCG5, STK32B, PLXNA4, LRP1B,
SV2B, ZBTB16, NALF1, LRRC4C, LDLRAD4, ELOVL5, PHF20L1, GLIPR2, STX4, LHPP, FADS1, DAB1, LOC339166, CCHCR1, MIPEPP3, RASGRP3, ZFP64, DTNBP1, SHANK2, THSD4, USP2, TMCO1, SLC4A1, MYO1E, BARX2,
SLC26A6, HIF1A, CLTB, DAW1, TEKTL1, GTF2F2, PRKAG2, JAZF1, CACNA2D4, FERMT2, FREM1, RBM20, ADAMTS16, NXPH1, UBA6, JAKMIP1, CD2AP, GRM5, TTC27, WWC2, IRAK3, HAUS8, AKAP13, ROBO2, RBFOX3,
SORBS3, DNER, CSMD1, NFATC1, SLC12A3, GALNTL6, KCNJ1, NECAB1, SGCD, KLHL5, ASTN2, RBMS3, NAA60, PPP2R5E, FCHO1, CPA6, MGAT4C, DPP10, SATB2, ANKRD11, FOXP1, FRMD4A, PROM1, NOS1AP, DLGAP1,
TMCC2, WDFY4, MAPKAPK3, RIMS1, DNAJC11, APOL4, CFAP221, KAZN, SNHG11, GLRX, NRXN1, ANK2, KIAA1755, MACROD2, CCDC88A, ACOXL, TSHZ2, FLJ46010, HDAC9, MAP3K5, SEC61B, RAB6B, ATRN, NEGR1, CAP2,
FPR3, CHODL, MCMBP, PTPRD, PTCD1, ASPG, STAC, SLC25A24, SEMA3C, SLC13A1, CHRNB3, PCM1, GNRHR, RAP1GDS1, EEF1A1, GDF2, SRGAP1, TTC39C, RNF144B, BTNL2, LOC100129620, ACTN1, NAV1, HK1, EMID1,
IL21R, ZSCAN32, FAH, ZNF618, SH3BP4, LOC100132891, MON2, MAST3, NOL9, ADAM23, WNT7A, CPM, INPP5F, VPS53, DYNC1H1, PPP2R1B, TANC2, CNTN5, CSGALNACT1, TBC1D16, ATP6V1C2, ARID3A, TSPAN15, DSCAM, CAPN13,
LZTR1, ZBTB42, WWOX, GNAT3, C19orf12, FLVCR1, CTNND2, PDE4D, BASP1, CCDC149, CXCR2, NFATC2, DNAH17, NPPA, PLCB4, FOXK1, CNTNAP2, NEK8, ARL6IP6, PCBP3, KLF7, SLC44A3, OPN5, GRIP1, SMAD3,
APLNR, BMP1, MESD, BPIFB2, C8orf34, MATCAP2, EPAS1, SCUBE1, CPAMD8, NLRP4, KLK2, ABCC9, OAS2, SORL1, SAMD12, CRMP1, SYT9, PRKCA, AGER, CHN2, NCALD, ODAM, CEMIP, FAM120A2P, FHIT,
ADARB2, CYYR1, AFF3, CTDSPL, TRIM17, LOC284395, PHYH, VDR, EMILIN2, TLE3, KAT8, MTSS1, MICB, USP15, RNLS, ME2, SNX29, KIAA1549, TRDMT1, YIPF1, EXOC6B, PSD4, GABRG3, MDGA2, SPAG16,
MPPED1, ALG9, IL33R, MCPH1, PVT1, SVOPL, SEMA6A, LIPI, SGCG, ALPK2, ARNT2, NRXN3, CCBE1, ZDHHC14, SGSM1, KIAA1958, PKD1L2, TRAPPC12, NBEA, FGF12, SEC23IP, LGI2, PRKN, CYP4F12, PXDNL,
SLC1A3, PSMG4, GLT1D1, KCNK10, TLX1, PML, ST6GALNAC5, PCSK5, GPR148, ADGRL3, FAT1, CAST, RFLNA, RGS7BP, ZBTB7C, SEMA5A, PREX2, THBS4, CAMTA1, CFAP61, SHLD1, SKIC8, ZMYND8, TCF7L2, SIGLEC10,
TIAM1, TSNARE1, NF2, ASIC2, LOC644662, OAS3, NLRP1, BMPER, NAV2, RAB3GAP1, POU6F2, DSTYK, CA10, NEDD4L, ADGRG7, SLAMF6, CHCHD6, LINC00540, PCDH9, PRICKLE2, PALLD, NIBAN2, DOCK5, TNS3, ERGIC1,
HUNK, FKBP15, OTOA, SAFB, ASPH, STAT1, STOX1, SCML4, ARHGAP10, IQGAP2, CD46, UOX, TMEM132D, GRK5, MTO1, CCND2, KCNH1, ZMIZ2, SDK1, PRR5L, GPM6A, SLIT1, GRIK2, CEP85L, FLJ40288,
ADAM12, SLC35F3, FANCA, MCF2L, ASPA, ITPK1, MCTP1, C7, ZNF516, ATP2B2, AMPH, COL25A1, CEP128, KANK1, CCSER1, NMUR2, RAP1GAP2, KCNB2, PLEKHA5, MAP1B, SAMD5, TYRO3, HABP2, PRCD, TNFSF8,
ZNF485, SSC5D, MYH14, PHF13, AGTPBP1, TMCO4, RIN3, GCNT1, NF1, FOXO3, AOX2P, CREB5, RYR2, LOC284294, CNGB1, IK, RYR3, KIF26A, MYO3B, TAP2, PGBD5, CFAP36, RNF144A, PITRM1, KCNN3,
PALM2AKAP2, TMEM181, LIG3, MARVELD2, BET1L, SAFB2, BACE2, PICALM, RHPN2, CTBP2, SINHCAF, SCG3, SACS, DCAF4, FYB1, TNS1, NIPAL3, SRPK1, AGBL1, SEC24D, APBB2, CGAS, NPAS3, WWC1, NAT10,
REPS1, BPIFB4, PLCH1, ZNF326, TTC9, PDSS2, CCDC85A, FYN, CNTN6, CACNA2D1, PLEKHS1, CPE, CDS1, PTX3, HSDL2, MAGI1, USH1C, PEX7, SCFD1, MAPKAPK2, ERC1, SVIL, LOC643339, BNC2, GALNT6,
ADAMTS9, DSCAML1, KIFBP, SKI, ZNF462, DDX60L, IFT43, KCNIP4, RALYL, WDR19, SAMD4A, KRT1, SH3GL3, LOC253573, RAB4A, CDK15, MAGI2, TMEM132C, ADAM33, TATDN1, LDLRAD3, CXADR, ZMIZ1, RAP1GAP, ESD,
STX17, TTC6, SLC15A4, SLC6A2, IGF2BP2, ENTREP2, AADACL4, LINC03122, APCDD1, ADAMTSL1, CYP3A4, ARSB, IDO1, LIPF, LCOR, ABLIM3, NWD2, KCTD18, ODR4, PLCB1, HCG23, SOHLH2, LMO2, NAALADL2, OPCML,
PRUNE2, TRIM22, MKLN1, MAPK4, REEP1, VPS13D, SUN5, AP1S3, CLDN24, GNA14, CADPS, TNFRSF10B, CYP3A43, SLIT2, FBXO5, RBFOX1, CDYL, MORN1, ACAN, KIAA1217, DIAPH3, ZSWIM6, LOC100506023, ADORA1, MLLT3,
ADGB, ARHGEF3, GRM8, LINGO2, PRRX2, WDR90, RETREG1, TECTA, TLN2, CGNL1, AADAT, CTNNA2, GALNT14, TMEM52B, SLC6A1, KCNN2, MTA3, PTPN5, LPP, PDE8B, LOC644838, RFTN1, SLC17A3, LOC100507205, PDE4B,
BPIFB3, PPP1R17, LARGE1, NXPE4, HK2, HHAT, URM1, PIGQ, MOB3B, LAMA1, TMTC2, SCARF2, SLC12A5, PARVB, NLGN1, RAB40C, TMEM175, SERGEF, RAD51B, NLRP5, MACC1, GPC6, ST6GAL1, METTL15, TGFA,
KIAA0408, CEP55, SYT10, PSORS1C1, PIK3C2B, TMPRSS15, PKHD1, LOC400499, AOPEP, NRSN1, RBMS2, PITPNC1, RNH1, UMOD, SGCZ, ERCC6L2, STPG2, SP110, SYN2, TMEM128, PCSK6, PTDSS2, GREB1, CAMK2D, NELL1,
THRB, CEMIP2, STK31, CHST8, RNF150, TENM4, CD163L1, CWF19L2, CHST11, OR2L13, LY86-AS1, CHL1, LOC100506272, DYNC1I1, SPATA17, MTUS2, SDC2, CC2D1A, KIF18A, HIVEP3, NDUFAF6, ATP8B3, HPCAL1, MLIP, TXNL4A,
GALNT13, MX1, ZHX2, NFASC, UQCC1, HAGH, LTBP1, BACH2, SLC16A6, TSPAN5, PKD2L1, GULP1, GABRB2, LAMP3, TMEM106B, MATN2, NUMA1, SMG7, MYO10, MALRD1, GZMK, TBXAS1, FRMPD1, QRICH2, NOVA1,
VEPH1, EMP2, MYO1B, ITPR1, LOC100507560, NTF3, TNNT3, UNC5C, TMEM163, TNFRSF11A, SUMF1, DNAI3, CELF2, DNM3, ALOX5, RNF8, CYP2B7P, POMT2, PIP5K1B, LINC03033, MBNL2, LIPA, LOC646736, IDUA, LINC00309,
TRIO, ANO1, FAM53B, DTNB, PIK3CD, ABCB5, ADORA3, C12orf43, SEZ6L, STK10, TLR3, NRCAM, NKAIN2, GALNT5, NFAM1, COL9A1, CCDC69, THSD7B, GABRB3, SLC6A20, DLG2, TAOK3, SLC45A2, ODAD2, SMPD3,
FLJ33534, PNPLA1, MAN2A2, GRIK4, GARNL3, GALNT2, NSMCE2, STARD13, TARS1, AUTS2, VASH2, LOC100506403, ENAM, APP, BEAN1, COL4A1, VGLL4, CDH8, PPP1R37, OLFML1, TBL2, CACNA1S, TEKT5, CTTNBP2NL, CCDC73,
SORCS2, E2F7, ROBO4, DYM, BAZ1A, CCDC88B, SHLD2, TPP2, OTUD7A, RXYLT1, PPP1R9A, TTLL1, ASGR2, TIMM22, RTP4, CFAP95, CYRIB, NDRG1, RGSL1, LDAH, EPB41L2, TMCC3, ADAMTS5, ZCCHC4, ZNF611,
EGFLAM, OCA2, ARHGAP31, SCIN, CARD10, VPS35L, ESR1, ABHD17C, EMC8, PDE9A, DDX31, KCTD16, CDH12, ANKDD1B, NMNAT2, ESRRB, STEAP1B, KIAA0930, PDE7B, C13orf42, FARP1, BDH1, TMEM266, EXOC2, CAMK2A,
CNTN2, OSBPL3, RASA3, EYA2, SOST, CACNA1D, OTX2-AS1, MYO7A, CDH23, EBF3, CACNG3, HEXB, DCDC2, ADRB1, HECW1, SLC28A3, ANO3, WDR49, DAPK1, FBXO7, RELCH, SPECC1L, NCKAP5, TNKS, STKLD1,
C1orf21, YTHDC1, GRAMD1B, C14orf132, RHOJ, CDON, TRIM23, PPWD1, PTPRM, DTX1, LY86, SFT2D1, SLC14A1, PAX6, PPFIA2, ARHGAP12, ZFYVE1, PGR, RGS9, ETV6, DRC9, ZNRF1, AOX1, REXO2, EPHB2,
C9, STK3, FAM184B, ADARB1, ALPK1, VRK1, CRACD, CHMP4C, DSC1, ELMO1, PRKCE, SLC13A3, KLF6, MTHFD1L, JARID2, KCNK9, NRAP, FOXA1, ITPR2, ACOT11, SOX5, KIAA0825, TTC39B, COL6A3, SLC17A8,
ELANE, GRM1, PGM2L1, KCNQ2, COLGALT2, COL24A1, MFHAS1, MAD1L1, LTF, SPATA13, SLCO1B1, CYP4F3, FMNL2, SBNO2, PRKCG, RUNX1, ERG, AKR1C3, LINC01121, HDAC4, TJP2, FREM2, RUNX2, SPTBN1, KCNJ6,
BCHE, MEGF11, EYS, PAK4, PDE1C, SLC8A1, SOS1, DNAH11, DNAJC15, COL26A1, TRPC3, ERP27, CHST9, SCNN1A, MAT1A, GNAO1, ZFYVE28, LINC00548, CASS4, MYL12A, NRG1, YEATS4, LRRC2, ABCA4, DSG4,
CNTN1, REXO6P, DGKI, PIEZO2, PARD6G, ADAMTS8, XKR5, TLL1, WRN, KSR2, L3MBTL4, CSMD3, SH3PXD2A, PDZD2, TOR1B, PADI1, HLCS, ALK, MAP3K20, TEX101, EXOC4, PHACTR2, SYNE2, NFIB, ZNF385B,
RSU1, ATP2C2, LOC340357, TTN, LINC00558, TMEM45B, CUBN, NYNRIN, CDH17, PPP2R2B, DMRT3, TRPM8, PFKP, TRMT9B, PTPN9, ABCA13, PIGN, PRKG1, ANXA5, RBM7, CACNA1E, DGKB, RCSD1, LIN7A, SLC18A2,
BZW2, PDLIM5, DOCK1, SCLT1, ATP6V1B1, MAP2K2, RCAN1, CLMN, MC2R, ST3GAL4, CERS3, URGCP, CCDC148, SQOR, AJAP1, ABR, SLC30A8, KDM4C, GUSBP11, ANO4, TARS3, CLNK, WWTR1, RNF26, PTPN11,
TRAFD1, ATXN7L1, GLP1R, GYS2, CCDC102B, LOC643542, SKAP1, GRM7, TNR, EDEM1, SLC24A3, MAN1A1, TNC, NDUFA10, DNAH14, EVI5L, CENPK, FSTL4, MS4A1, CNTLN, TASP1, IL33, EIF6, EVC2, ADD2,
FMO2, DPPA4, OSBPL10, TNFAIP8, CFAP46, CAMK1D, PACRG, NREP, DKK3, SOX2-OT, WLS, RPAP3, CLIP4, KMO, ZHX3, BCL2L15, NELL2, CADM1, VPS13B, IL17RB, SCN2B, VANGL1, NR4A3, C16orf78, F5,
MUSK, GRID2, RORC, WARS2, MYO5B, UTP15, NBN, COL19A1, SCLY, FRA10AC1, PLAGL1, GUCY1B1, CD86, LAMA2, DMXL2, GAK, DOCK7, MIR3936HG, SLC22A4, SIRT3, PDCD10, IQUB, PXDN, C12orf56, FBXO40,
TRIM27, LAMA4, PBX1, POC5, RGS17, TIE1, COBL, CAV1, LRMDA, CYP46A1, TRIM24, MAPT, LGR6, DHCR24, DMRT1, GM2A, PTPRN2, C4orf33, OSBPL6, ABTB2, OVCH1, BHMT, TGFBR3, IL6R, KCNH8,
EGF, SLCO3A1, UNC5D, LOC100505938, NCF4, AGBL4, ADCY2, PTPRZ1, ELSPBP1, ZNF189, RIN2, RNF216, FLT1, NTM, LINC00290, RCAN3AS, ANXA3, ITPKB, FER1L6-AS1, CNPY3, CAB39, LRRC3B, CIITA, PTPRT, IMP4,
DYNC2H1, ABI3BP, ZNF775, C1QTNF2, SLC2A11, PGRMC2, METAP1, BFSP2, NFIC, MAPK10, LOC283038, SLC25A48, DOK6, FBXL7, VTI1A, PCNX2, ZMAT4, FILIP1, TPR, TRIM9, GNAQ, PUS7, ITGA1, FSTL5, CPXM2,
GPRC5D, RNF11, KIF6, LOXL2, ARHGEF10, NDUFC2-KCTD14, BAK1, PPP1R12A, HPCA, PIK3R1, HS3ST4, C20orf96, CR1L, MBP, SEC16B, LOC100288974, HSD17B12, CARNMT1, OPA3, HIP1, SLC16A12, FAM107B, PYGL, PLIN3, FHOD3,
ZNF716, LAMC3, GDI2, NAV3, LOC388813, COMMD10, RGL4, OPN1SW, RGS8, CLK3, ELF5, PRDM10, ZNF331, EPN2, MYOM2, MLYCD, LOC100506016, ARID3B, MNAT1, AFG1L, KCNQ3, ANK3, SNAP25, FETUB, SULF1,
NBAS, CRX, HRH2, CELF4, CASKIN2, RSPO2, CDKN2B-AS1, ANTXR1, ZCCHC14, NINJ2, CES4A, AFG2A, PID1, DCHS2, PADI4, EDNRA, NFKBIZ, STARD9, RGS7, NTN1, RELN, ARAP2, LOC729911, LRRTM4, UBASH3B,
DROSHA, CDK14, FMN2, CLSTN2, MPP4, GLDN, VAX2, ELP4, ZNF592, ZNF529, FAT2, MAP3K1, KCNIP1, VCAN, IGF1R, FIP1L1, ST6GALNAC3, EMSY, EDC3, UBL7, OR5AK2, SLC22A2, HTRA1, LMNB1, CFL1P1,
IRF2, GLTP, EGFL7, EIF3H, MARCHF1, SLCO2B1, DNAJC24, SLCO2A1, ENOSF1, DNAJA4, RIT2, TNFSF12, TCERG1, KCNE1, FBXO47, RGS6, AHRR, PTH2R, STIM1, STON1, KLK5, ZBTB46, DKKL1, BMP6, LRRK1,
SPATS2L, SPOCK3, CPNE4, DSCR8, MAP2K5, CERS6, GLP2R, PABPC1L, LVRN, GRAMD2B, SLC7A1, CERS4, FOCAD, SCHIP1, SLC43A1, DOP1B, MEIS1, SULT6B1, APOBEC3H, IL2RB, CSNK1E, CD101, LNX1, CHRNB1, RAI14,
SPEF2, TMEM131L, C4BPA, ABCC4, TSPAN11, POLDIP3, GALNT10, RNF182, SIPA1L2, NRP1, MYT1L, CDHR2, MICAL3, PFKFB3, CPNE5, BPIFC, FAM117A, FCAR, KCNK2, STAT4, KRT74, COL6A4P2, NFIA, FNDC3B, MAML2,
NPVF, NTN4, CMIP, PPM1H, PRKCZ, VNN1, ZNF423, AKAP7, COBLL1, MAN1C1, DSEL, KLHL22, COL27A1, MXRA7, ANKRD26, WDSUB1, PPIL2, ZNF460, GPC5, APBB1IP, BABAM2, CCDC178, RAB12, ATL2, IMPG1,
TBPL1, PDE10A, HEBP1, VAT1L, HMGCR, ZNF664-FAM101A, MSR1, MYO18B, MAP3K13, KCNS3, ENPP1, DNAH5, TRIM62, ADPRM, CENPH, CDH18, ATP8A2, ATP1A2, QTGAL, CCDC60, RORA, UBAC2, RIMS3, AP3D1, ONECUT3,
HLA-C, SUSD6, RALGDS, RAPGEF4, DCP1B, AK8, CLYBL, CAND2, OR5AU1, CLCN2, KCNB1, MAP3K21, KRT77, NNT, FAM194C, ZNF180, DDIT4L, LINC00545, PHYKPL, MYO15A, DCDC2C, ABCB1, ECE1, ZNF385D, PLCL2,
SLC26A9, MTRF1, ARHGAP22, ABCF2, DOCK4, ASB18, TENT2, CACNG5, KLF11, PDIA4, PTPN3, GHR, EML6, LOC100505776, KLHL1, ADAMTSL3, PTN, ZW10, DBX2, PRR29, DOT1L, SNTG1, ANKS6, PLPPR1, LINC00578,
IRAG2, HAO1, CCDC180, EFR3A, TMPRSS2, CLIC5, ATXN1, C9orf40, TACC2, MYH6, SNX31, ARHGAP39, ASS1, STK38L, DRICH1, DLG1, ASB15, ERCC1, MORN5, DCUN1D3, SETBP1, SPAM1, ESF1, METAP2, TECPR2,
SLC14A2, PLPP3, NOM1, TMEM63C, GABRR3, WDR43, ZBTB2, CASR, TBC1D5, PDGFRB, KALRN, KCND3, ELOVL6, LRP5L, INSIG2, NKX2-5, TBX5, ARHGAP24, CNOT1, CHRM2, BCL7C, STX1B, VKORC1, ZFAT, SETD1A,
SLC35F1, DDAH1, IL18RAP, HBB, ITGA9, IL18R1, RFX4, CPNE8, SLC9A4, MYH7B, RNF207, ATP1B1, TFPI, ITGAM, KCNMA1, FAM149B1, PDE11A, DNAJC21, ARRB1, RASGRF1, TMPRSS6, ST8SIA2, MYH11, TMEM135, PADI3,
CYP2C9, TNFRSF13B, SEC31B, ACTN4, FRMD6, NAT8, NPRL3, GIGYF1, SLC9A2, LNPK, CLCNKA, KCNH2, OSBP2, TCF7L1, VAV3, VWA3B, SERPINI1, DCP1A, DAB2IP, FABP7, EFNA5, MAPK1, ACYP2, CDH4, IL1R1,
C18ORF21, CHD6, CMYA5, KIAA1549L, ELAVL2, TP73, WDR86, TFR2, LGALS4, PYCARD, NCEH1, FUS
